# regulation of phospholipid metabolic process

Organism: Mus musculus
Source: Gene Ontology annotations
Aspect: biological process
Evidence codes: IEA electronic annotation; ISO sequence orthology

Any process that modulates the frequency, rate or extent of phospholipid metabolic process.

Genes annotated directly (2):
- Gnb3 (guanine nucleotide binding protein (G protein), beta 3): involved in, IEA; ISO
- Arf1 (ARF GTPase 1): involved in, ISO

Further genes annotated to more specific terms (44):
- Abca2 (ATP-binding cassette, sub-family A member 2)
- Abca3 (ATP-binding cassette, sub-family A member 3)
- Acsl3 (acyl-CoA synthetase long-chain family member 3)
- Adgrf5 (adhesion G protein-coupled receptor F5)
- Apoc1 (apolipoprotein C-I)
- Apoc2 (apolipoprotein C2)
- Bscl2 (BSCL2 lipid droplet biogenesis associated, seipin)
- Capn2 (calpain 2)
- Chp1 (calcineurin-like EF hand protein 1)
- Chrm5 (cholinergic receptor, muscarinic 5)
- Dgkh (diacylglycerol kinase, eta)
- Dnajc19 (DnaJ heat shock protein family (Hsp40) member C19)
- Enpp7 (ectonucleotide pyrophosphatase/phosphodiesterase 7)
- Erbb4 (erb-b2 receptor tyrosine kinase 4)
- Fabp3 (fatty acid binding protein 3, muscle and heart)
- Grpel2 (GrpE-like 2, mitochondrial)
- Htr2a (5-hydroxytryptamine (serotonin) receptor 2A)
- Htr2b (5-hydroxytryptamine (serotonin) receptor 2B)
- Htr2c (5-hydroxytryptamine (serotonin) receptor 2C)
- Idh1 (isocitrate dehydrogenase 1 (NADP+), soluble)
- Ldlr (low density lipoprotein receptor)
- Lpcat1 (lysophosphatidylcholine acyltransferase 1)
- Lpin1 (lipin 1)
- Mfsd2a (MFSD2 lysolipid transporter A, lysophospholipid)
- Mtmr1 (myotubularin related protein 1)
- Mtmr2 (myotubularin related protein 2)
- Mtmr3 (myotubularin related protein 3)
- Mtmr9 (myotubularin related protein 9)
- Nr1h4 (nuclear receptor subfamily 1, group H, member 4)
- Pcx (pyruvate carboxylase)
- Pdgfa (platelet derived growth factor, alpha)
- Pdgfb (platelet derived growth factor subunit B)
- Phb2 (prohibitin 2)
- Pitpnm1 (phosphatidylinositol transfer protein, membrane-associated 1)
- Pitpnm2 (phosphatidylinositol transfer protein, membrane-associated 2)
- Pla2g5 (phospholipase A2, group V)
- Pla2g6 (phospholipase A2, group VI)
- Plch2 (phospholipase C, eta 2)
- Prkcd (protein kinase C, delta)
- Rab38 (RAB38, member RAS oncogene family)
- Scarb1 (scavenger receptor class B, member 1)
- Scp2 (sterol carrier protein 2, liver)
- Spata18 (spermatogenesis associated 18)
- Tafazzin (tafazzin, phospholipid-lysophospholipid transacylase)

Identifier: GO:1903725
Synonyms: regulation of phospholipid metabolism
Parent terms: is a regulation of lipid metabolic process; is a regulation of phosphorus metabolic process
Regulates: regulates phospholipid metabolic process
Child terms with annotated genes: regulation of phosphatidylinositol dephosphorylation (5); regulation of phospholipid catabolic process (9); regulation of phospholipid biosynthetic process (24); regulation of phosphatidylcholine metabolic process (10); regulation of phosphatidylethanolamine metabolic process (1); regulation of cardiolipin metabolic process (5); negative regulation of phospholipid metabolic process (6); positive regulation of phospholipid metabolic process (23)
